Organism: Homo sapiens
Source: DisGeNET, all sources
Class: Neoplastic Process

Score below 0.1, mostly text-mined (10):
ELK3 EPHB1 SLC6A2 CD44 CTNNB1 ERBB2 PAX5 S100A1 S100B VIM

Disease: Gastrointestinal Mixed Adenoneuroendocrine Carcinoma
UMLS: C2987129
